Organism: Sus scrofa
Source: Gene Ontology annotations
Aspect: cellular component
Evidence codes: IBA biological aspect of ancestor; IEA electronic annotation; ISS sequence or structural similarity

Genes annotated directly (6):
- AURKB (aurora kinase B): is active in, ISS; IBA
- BIRC5 (baculoviral IAP repeat containing 5): is active in, IBA | located in, ISS
- MAD1L1 (mitotic arrest deficient 1 like 1): colocalizes with, IEA | is active in, IBA | located in, IEA
- GTF2B (general transcription factor IIB): is active in, IEA
- CDC20 (cell division cycle 20): located in, ISS
- MAD2L1 (mitotic arrest deficient 2 like 1): colocalizes with, IEA | is active in, IBA | located in, IEA

Genes annotated directly: located in, IEA (54):
FIRRM, KIF18A, TP53BP1, CENPI, CENPE, KAT2B, FBXO28, CHMP5, CENPF, MEAF6, HJURP, PRP4K, RASSF2, MEIKIN, CENPT, NDC80, LRWD1, SPC25, PSEN2, ZWILCH, PSEN1, DYNC1I1, ZNF276, KNSTRN, SPC24,
CHMP1A, LOC102165761, NUF2, SPAG5, HSF1, ZW10, TRAPPC12, NSL1, PHF2, MIS12, SMC1A, WAPL, CHMP4A, DSN1, CENPO, CHMP2A, CHMP6, XPO1, SS18L1, SKA1, CHMP2B, CDT1, SIN3A, PPP1R12A, KAT5,
SKA2, REC8, SUGT1, APC

Genes annotated directly: is active in, IBA (18):
- A0A287AFW9
- A0A287B5T7
- A0A287BKF7
- A0A4X1U928
- A0A8W4FKF4
- A0A8W4FM65
- AURKA (aurora kinase A)
- CENPA (centromere protein A)
- CENPV (centromere protein V)
- CLASP1 (cytoplasmic linker associated protein 1)
- DYNC1LI2 (dynein cytoplasmic 1 light intermediate chain 2)
- F2Z5K9
- H3-3A (H3.3 histone A)
- PLK3 (polo like kinase 3)
- PLK5 (polo like kinase 5 (inactive))
- PRODH2 (proline dehydrogenase 2)
- SGO2 (shugoshin 2)
- ZNF207 (zinc finger protein 207)

Genes annotated directly: is active in, IBA | located in, IEA (18):
- ANAPC16 (anaphase promoting complex subunit 16)
- BUB1 (BUB1 mitotic checkpoint serine/threonine kinase)
- BUB1B (BUB1 mitotic checkpoint serine/threonine kinase B)
- BUB3 (BUB3 mitotic checkpoint protein)
- CENPC (centromere protein C)
- CENPH (centromere protein H)
- CENPW (centromere protein W)
- CKAP5 (cytoskeleton associated protein 5)
- DCTN1 (dynactin subunit 1)
- DYNC1LI1 (dynein cytoplasmic 1 light intermediate chain 1)
- INCENP (inner centromere protein)
- MTBP (MDM2 binding protein)
- PAFAH1B1 (platelet activating factor acetylhydrolase 1b regulatory subunit 1)
- PLK1 (polo like kinase 1)
- SGO1 (shugoshin 1)
- SKA3
- TEX14 (testis expressed 14, intercellular bridge forming factor)
- ZWINT

Genes annotated directly: colocalizes with, IEA (9):
KIF2C, NUP107, NEK2, NUP98, CEP192, RANGAP1, NUP133, NUP37, AHCTF1

Further genes annotated to more specific terms (11):
- CENPK (centromere protein K)
- CENPL (centromere protein L)
- CENPM (centromere protein M)
- CENPN (centromere protein N)
- CENPP (centromere protein P)
- CENPQ (centromere protein Q)
- CENPS (centromere protein S)
- CENPU (centromere protein U)
- ORC2 (origin recognition complex subunit 2)
- PMF1 (polyamine modulated factor 1)
- SPDL1 (spindle apparatus coiled-coil protein 1)

GO term: kinetochore
A multisubunit complex that is located at the centromeric region of DNA and provides an attachment point for the spindle microtubules.
Identifier: GO:0000776
Synonyms: condensed chromosome kinetochore; condensed nuclear chromosome kinetochore
Parent terms: is a intracellular membraneless organelle; is a supramolecular complex; part of condensed chromosome, centromeric region
Child terms with annotated genes: inner kinetochore (15); outer kinetochore (17); RZZ complex (2)
